GO term: carbamoyl-phosphate synthase (glutamine-hydrolyzing) activity
Species: Rattus norvegicus
Database: Gene Ontology annotations
Description: Catalysis of the reaction: hydrogencarbonate + L-glutamine + 2 ATP + H2O = carbamoyl phosphate + L-glutamate + 2 ADP + phosphate + 2 H+.
Identifier: GO:0004088
Synonyms: carbamoyl phosphate synthase (glutamine-hydrolyzing) activity
Parent terms: is a carbon-nitrogen ligase activity, with glutamine as amido-N-donor
Aspect: molecular function
Evidence codes: IBA biological aspect of ancestor; IDA direct assay; IEA electronic annotation; ISO sequence orthology

Genes annotated directly (2):
- Cps1 (carbamoyl-phosphate synthase 1): contributes to, IBA | enables, IEA
- Cad (carbamoyl-phosphate synthetase 2, aspartate transcarbamylase, and dihydroorotase): enables, IDA PMID:1148171; IEA; ISO
